Relations of Homo sapiens ELAVL1 in curated interaction databases, through Pathway Commons (part 3 of 3)

ELAVL1 interacts with RNF144B (BioGRID) [PMID 19322201]; RNF149 (BioGRID) [PMID 19322201]; RNF150 (BioGRID) [PMID 19322201]; RNF182 (BioGRID) [PMID 19322201]; RNF2 (DIP/BioGRID) [PMID 24457600, 27339988]; RNF212 (BioGRID) [PMID 19322201]; RNF31 (BioGRID) [PMID 27545878]; RNF38 (BioGRID) [PMID 19322201]; RNF4 (BioGRID) [PMID 32521226]; RNF41 (BioGRID) [PMID 19322201]; RNF43 (BioGRID) [PMID 35676246]; RNPS1 (BioGRID) [PMID 19322201]; ROCK2 (BioGRID) [PMID 19322201]; RPA1 (BioGRID) [PMID 24332808]; RPA2 (BioGRID) [PMID 24332808]; RPA3 (BioGRID) [PMID 24332808]; RPAP1 (BioGRID) [PMID 17643375]; RPIA (BioGRID) [PMID 19322201]; RPN1 (IntAct/BioGRID) [PMID 19322201, 28877994]; RPP14 (BioGRID) [PMID 19322201]; RPRD1A (BioGRID) [PMID 19322201]; RPRD1B (IntAct) [PMID 28877994]; RPRD2 (BioGRID) [PMID 19322201]; RPRM (BioGRID) [PMID 19322201]; RPS15 (BioGRID) [PMID 22939629].
ELAVL1 interacts with RPS16 (BioGRID) [PMID 35271311]; RPS28 (BioGRID) [PMID 22939629]; RPS6 (BioGRID) [PMID 35831314]; RPS6KB1 (BioGRID) [PMID 19322201]; RPSA (IntAct) [PMID 28877994]; RRBP1 (IntAct) [PMID 28877994]; RRM2 (BioGRID) [PMID 19322201]; RRN3 (BioGRID) [PMID 19322201]; RRP1B (IntAct/BioGRID) [PMID 19322201, 20926688]; RSBN1 (BioGRID) [PMID 19322201]; RSL24D1 (BioGRID) [PMID 19322201]; RSPRY1 (IntAct/BioGRID) [PMID 19322201, 28877994]; RSU1 (BioGRID) [PMID 19322201]; RUNX1 (BioGRID) [PMID 19322201]; RUNX1T1 (BioGRID) [PMID 19322201]; RUVBL1 (BioGRID) [PMID 17643375]; RWDD4 (BioGRID) [PMID 19322201]; RYBP (BioGRID) [PMID 19322201]; RYK (BioGRID) [PMID 19322201]; S100A10 (BioGRID) [PMID 22939629]; S100PBP (BioGRID) [PMID 19322201]; SAFB (IntAct/BioGRID) [PMID 19322201, 28877994]; SALL4 (BioGRID) [PMID 19322201]; SAMD1 (BioGRID) [PMID 19322201]; SAMD4B (BioGRID) [PMID 19322201].
ELAVL1 interacts with SAR1A (BioGRID) [PMID 19322201]; SATB2 (BioGRID) [PMID 19322201]; SAV1 (BioGRID) [PMID 19322201]; SAYSD1 (BioGRID) [PMID 19322201]; SCAF4 (BioGRID) [PMID 19322201, 29395067]; SCAF8 (BioGRID) [PMID 29395067]; SCAMP1 (BioGRID) [PMID 19322201]; SCAMP4 (BioGRID) [PMID 19322201]; SCD (BioGRID) [PMID 19322201]; SCML1 (BioGRID) [PMID 19322201]; SCP2 (BioGRID) [PMID 19322201]; SDAD1 (BioGRID) [PMID 19322201]; SDC2 (BioGRID) [PMID 19322201]; SDC4 (IntAct/BioGRID) [PMID 19322201, 28877994]; SDCBP (IntAct/BioGRID) [PMID 25416956]; SDE2 (BioGRID) [PMID 19322201]; SDHA (IntAct/BioGRID) [PMID 29128334]; SEC13 (IntAct) [PMID 28877994]; SEC14L4 (BioGRID) [PMID 19322201]; SEC22B (BioGRID) [PMID 19322201]; SEC23A (IntAct) [PMID 28877994]; SEC23B (IntAct) [PMID 28877994]; SEC24C (IntAct) [PMID 28877994]; SEH1L (IntAct/BioGRID) [PMID 19322201, 28877994]; SELENOI (BioGRID) [PMID 19322201].
ELAVL1 interacts with SELENON (BioGRID) [PMID 19322201]; SELENOT (BioGRID) [PMID 19322201]; SEMA4D (BioGRID) [PMID 19322201]; SEMA7A (IntAct) [PMID 28877994]; SENP1 (BioGRID) [PMID 19322201]; SENP2 (BioGRID) [PMID 19322201]; SENP5 (DIP) [PMID 27339988]; SEPHS1 (IntAct/BioGRID) [PMID 19322201, 28877994]; SEPTIN11 (BioGRID) [PMID 19322201]; SEPTIN2 (IntAct) [PMID 28877994]; SEPTIN7 (IntAct/BioGRID) [PMID 19322201, 28877994]; SERBP1 (BioGRID) [PMID 19322201]; SERINC3 (BioGRID) [PMID 19322201]; SERPINB3 (BioGRID) [PMID 31103853]; SERPINE2 (BioGRID) [PMID 19322201]; SERPINH1 (IntAct/BioGRID) [PMID 19322201, 28877994]; SERTAD2 (BioGRID) [PMID 19322201]; SERTAD4 (BioGRID) [PMID 19322201]; SESN3 (BioGRID) [PMID 19322201]; SET (IntAct/BioGRID/HPRD) [PMID 11018049, 11565755, 19322201, 28877994]; SETD1A (IntAct) [PMID 28877994]; SETD2 (BioGRID) [PMID 19322201]; SETD3 (BioGRID) [PMID 19322201]; SETD9 (BioGRID) [PMID 19322201]; SF1 (IntAct/BioGRID) [PMID 28877994, 29395067].
ELAVL1 interacts with SF3A2 (IntAct/BioGRID) [PMID 17332742]; SF3B1 (HPRD) [PMID 15848144]; SF3B3 (HPRD) [PMID 15848144]; SFPQ (IntAct/BioGRID/HPRD) [PMID 15848144, 19322201, 28877994, 29395067]; SFXN1 (BioGRID) [PMID 19322201]; SFXN3 (BioGRID) [PMID 19322201]; SGF29 (IntAct) [PMID 28877994]; SGK1 (BioGRID) [PMID 19322201]; SGO1 (BioGRID) [PMID 19322201]; SGPL1 (BioGRID) [PMID 19322201]; SGPP1 (BioGRID) [PMID 19322201]; SGTA (IntAct) [PMID 28877994]; SH2B3 (BioGRID) [PMID 19322201]; SH2D1A (BioGRID) [PMID 19322201]; SH3D19 (BioGRID) [PMID 19322201]; SH3GL1 (IntAct) [PMID 28877994]; SH3KBP1 (IntAct/BioGRID) [PMID 19322201, 28877994, 35831314]; SH3PXD2A (BioGRID) [PMID 19322201]; SHANK3 (IntAct/BioGRID) [PMID 21653829]; SHKBP1 (IntAct) [PMID 28877994]; SHOX2 (BioGRID) [PMID 19322201]; SHQ1 (BioGRID) [PMID 19322201]; SIK1 (BioGRID) [PMID 19322201]; SIK3 (BioGRID) [PMID 19322201]; SINHCAF (BioGRID) [PMID 19322201].
ELAVL1 interacts with SIPA1L3 (IntAct/BioGRID) [PMID 19322201, 28877994]; SIRT1 (BioGRID) [PMID 19322201]; SIRT7 (BioGRID) [PMID 22586326]; SKA1 (BioGRID) [PMID 19322201]; SKIDA1 (BioGRID) [PMID 19322201]; SKP1 (BioGRID) [PMID 19322201]; SKP2 (BioGRID) [PMID 19322201]; SLBP (IntAct) [PMID 28877994]; SLC10A3 (BioGRID) [PMID 19322201]; SLC16A4 (BioGRID) [PMID 19322201]; SLC16A5 (BioGRID) [PMID 19322201]; SLC16A6 (BioGRID) [PMID 19322201]; SLC18B1 (BioGRID) [PMID 19322201]; SLC19A2 (BioGRID) [PMID 19322201]; SLC20A1 (BioGRID) [PMID 19322201]; SLC22A5 (BioGRID) [PMID 19322201]; SLC25A13 (BioGRID) [PMID 26344197]; SLC25A15 (BioGRID) [PMID 19322201]; SLC25A23 (BioGRID) [PMID 19322201]; SLC25A32 (BioGRID) [PMID 19322201]; SLC25A37 (BioGRID) [PMID 19322201]; SLC25A43 (BioGRID) [PMID 19322201]; SLC25A44 (BioGRID) [PMID 19322201]; SLC25A5 (BioGRID) [PMID 22939629]; SLC27A6 (BioGRID) [PMID 19322201].
ELAVL1 interacts with SLC2A3 (BioGRID) [PMID 19322201]; SLC30A5 (BioGRID) [PMID 19322201]; SLC30A7 (BioGRID) [PMID 19322201]; SLC30A9 (BioGRID) [PMID 19322201]; SLC35E2A (BioGRID) [PMID 19322201]; SLC35F2 (BioGRID) [PMID 19322201]; SLC35F6 (BioGRID) [PMID 19322201]; SLC35G1 (BioGRID) [PMID 19322201]; SLC38A2 (BioGRID) [PMID 19322201]; SLC38A6 (BioGRID) [PMID 19322201]; SLC39A10 (BioGRID) [PMID 19322201]; SLC39A11 (BioGRID) [PMID 19322201]; SLC39A14 (BioGRID) [PMID 19322201]; SLC41A1 (BioGRID) [PMID 19322201]; SLC43A2 (BioGRID) [PMID 19322201]; SLC44A1 (BioGRID) [PMID 19322201]; SLC48A1 (BioGRID) [PMID 19322201]; SLC50A1 (BioGRID) [PMID 19322201]; SLC7A1 (BioGRID) [PMID 19322201]; SLC7A5 (BioGRID) [PMID 19322201]; SLC9A5 (BioGRID) [PMID 19322201]; SLC9A6 (BioGRID) [PMID 19322201]; SLF2 (BioGRID) [PMID 19322201]; SLIRP (BioGRID) [PMID 22939629]; SMAD2 (BioGRID) [PMID 19322201].
ELAVL1 interacts with SMAD5 (BioGRID) [PMID 19322201]; SMAD6 (BioGRID) [PMID 19322201]; SMARCC1 (BioGRID) [PMID 19322201]; SMARCC2 (BioGRID) [PMID 19322201]; SMG1 (BioGRID) [PMID 19322201]; SMG7 (BioGRID) [PMID 19322201]; SMIM11 (BioGRID) [PMID 19322201]; SMIM12 (BioGRID) [PMID 19322201]; SMIM14 (BioGRID) [PMID 19322201]; SMIM7 (BioGRID) [PMID 19322201]; SMN1 (IntAct) [PMID 28877994]; SMN2 (IntAct) [PMID 28877994]; SMNDC1 (BioGRID) [PMID 19322201]; SMPD1 (BioGRID) [PMID 19322201]; SMS (BioGRID) [PMID 19322201]; SMTN (IntAct) [PMID 28877994]; SNAI1 (BioGRID) [PMID 29331416]; SNAP23 (BioGRID) [PMID 19322201]; SNCA (BioGRID) [PMID 36634849]; SNHG29 (BioGRID) [PMID 19322201]; SNRNP200 (HPRD) [PMID 15848144]; SNRNP40 (BioGRID) [PMID 19322201]; SNRNP48 (BioGRID) [PMID 19322201]; SNRNP70 (IntAct/BioGRID) [PMID 28877994, 29802200]; SNRPA (BioGRID) [PMID 35271311].
ELAVL1 interacts with SNRPA1 (HPRD) [PMID 15848144]; SNRPB (BioGRID) [PMID 35271311]; SNRPC (BioGRID) [PMID 35271311]; SNRPD3 (BioGRID) [PMID 19322201]; SNRPF (BioGRID) [PMID 19322201, 35271311]; SNTB2 (BioGRID) [PMID 19322201]; SNW1 (IntAct/BioGRID) [PMID 20467437, 28877994]; SNX10 (BioGRID) [PMID 19322201]; SNX16 (BioGRID) [PMID 19322201]; SNX19 (BioGRID) [PMID 19322201]; SNX27 (BioGRID) [PMID 19322201]; SNX3 (BioGRID) [PMID 19322201]; SNX6 (BioGRID) [PMID 19322201]; SNX9 (IntAct) [PMID 28877994]; SOCS3 (BioGRID) [PMID 23686487]; SOCS7 (BioGRID) [PMID 35624501]; SOD1 (IntAct/BioGRID) [PMID 29128334]; SORBS1 (IntAct) [PMID 28877994]; SORBS2 (IntAct) [PMID 28877994]; SORT1 (BioGRID) [PMID 19322201]; SOX12 (BioGRID) [PMID 33340249]; SOX4 (BioGRID) [PMID 19322201]; SPAST (BioGRID) [PMID 19322201]; SPATA2 (BioGRID) [PMID 19322201]; SPIN1 (BioGRID) [PMID 19322201].
ELAVL1 interacts with SPIN3 (BioGRID) [PMID 19322201]; SPIN4 (BioGRID) [PMID 19322201]; SPINT1 (IntAct) [PMID 28877994]; SPOCK1 (BioGRID) [PMID 19322201]; SPPL3 (BioGRID) [PMID 19322201]; SPRED1 (BioGRID) [PMID 19322201]; SPRED2 (BioGRID) [PMID 19322201]; SPRING1 (BioGRID) [PMID 19322201]; SPRR1A (BioGRID) [PMID 19322201]; SPRY1 (BioGRID) [PMID 19322201]; SPRY2 (BioGRID) [PMID 19322201]; SPSB1 (BioGRID) [PMID 19322201]; SPTAN1 (IntAct) [PMID 28877994]; SPTBN1 (IntAct) [PMID 28877994]; SPTSSA (BioGRID) [PMID 19322201]; SQSTM1 (IntAct/BioGRID) [PMID 28877994, 29576851]; SRBD1 (BioGRID) [PMID 19322201]; SRC (IntAct) [PMID 28877994]; SRD5A1 (BioGRID) [PMID 19322201]; SREK1 (BioGRID/HPRD) [PMID 14559993, 19322201]; SRGAP1 (BioGRID) [PMID 19322201]; SRPK1 (BioGRID) [PMID 19322201]; SRPRB (BioGRID) [PMID 19322201]; SRRM1 (BioGRID) [PMID 19322201]; SRRM2 (IntAct/BioGRID) [PMID 16159877, 28877994].
ELAVL1 interacts with SRRT (IntAct) [PMID 28877994]; SRSF1 (BioGRID/HPRD) [PMID 15848144, 19322201]; SRSF3 (BioGRID) [PMID 22939629]; SRSF5 (BioGRID) [PMID 22939629]; SRSF6 (BioGRID) [PMID 19322201]; SRSF8 (BioGRID) [PMID 19322201]; SRSF9 (BioGRID) [PMID 19322201, 29395067]; SS18 (BioGRID) [PMID 19322201]; SSB (BioGRID) [PMID 19322201, 35271311]; SSH1 (BioGRID) [PMID 19322201]; SSH2 (BioGRID) [PMID 19322201]; SSR1 (IntAct/BioGRID) [PMID 19322201, 28877994]; SSRP1 (BioGRID) [PMID 35271311]; SSTR2 (BioGRID) [PMID 19322201]; SSX2 (BioGRID) [PMID 19322201]; SSX2B (BioGRID) [PMID 19322201]; SSX2IP (BioGRID) [PMID 19322201]; ST13 (BioGRID) [PMID 19322201]; STARD3NL (BioGRID) [PMID 19322201]; STAT2 (BioGRID) [PMID 19322201]; STAT3 (BioGRID) [PMID 19322201]; STAU1 (BioGRID) [PMID 19322201, 23125841, 30948266, 35831314]; STAU2 (BioGRID) [PMID 19322201]; STC2 (BioGRID) [PMID 19322201]; STEEP1 (BioGRID) [PMID 29395067].
ELAVL1 interacts with STIP1 (BioGRID) [PMID 26344197, 33239621]; STK24 (BioGRID) [PMID 19322201]; STK26 (BioGRID) [PMID 19322201]; STK35 (BioGRID) [PMID 19322201]; STK4 (BioGRID) [PMID 19322201]; STOML2 (IntAct/BioGRID) [PMID 19322201, 28877994]; STON2 (IntAct) [PMID 28877994]; STRADB (BioGRID) [PMID 19322201]; STRBP (BioGRID) [PMID 29395067]; STRN (BioGRID) [PMID 19322201]; STRN3 (BioGRID) [PMID 19322201]; STT3A (BioGRID) [PMID 19322201]; STUB1 (BioGRID) [PMID 19322201]; STX11 (BioGRID) [PMID 19322201]; STX12 (BioGRID) [PMID 19322201]; STX2 (BioGRID) [PMID 19322201]; STX7 (BioGRID) [PMID 19322201]; SUB1 (BioGRID) [PMID 19322201]; SUGP1 (BioGRID) [PMID 29395067]; SUMF2 (BioGRID) [PMID 19322201]; SUMO2 (BioGRID) [PMID 19322201]; SUPT16H (BioGRID) [PMID 19322201]; SUPV3L1 (BioGRID) [PMID 19322201]; SUSD6 (BioGRID) [PMID 19322201]; SUZ12 (BioGRID) [PMID 19322201, 24457600].
ELAVL1 interacts with SYNCRIP (BioGRID) [PMID 29395067, 35831314]; SYT15 (BioGRID) [PMID 19322201]; SYT15B (BioGRID) [PMID 19322201]; SZRD1 (BioGRID) [PMID 19322201]; TAF10 (BioGRID) [PMID 17643375]; TAF11 (BioGRID) [PMID 19322201]; TAF12 (BioGRID) [PMID 19322201]; TAF15 (BioGRID) [PMID 29395067, 29884807]; TAF2 (BioGRID) [PMID 19322201]; TAF4 (BioGRID) [PMID 19322201]; TAF5L (BioGRID) [PMID 19322201]; TANGO2 (BioGRID) [PMID 19322201]; TAPBP (BioGRID) [PMID 19322201]; TARDBP (IntAct/BioGRID) [PMID 20020773, 32814053]; TASOR (BioGRID) [PMID 19322201]; TBC1D20 (BioGRID) [PMID 19322201]; TBC1D22B (BioGRID) [PMID 19322201]; TBCB (BioGRID) [PMID 19322201]; TBCCD1 (BioGRID) [PMID 19322201]; TBL1X (BioGRID) [PMID 19322201]; TBL1XR1 (BioGRID) [PMID 19322201]; TBP (BioGRID) [PMID 19322201]; TBPL1 (BioGRID) [PMID 19322201]; TBX3 (BioGRID) [PMID 19322201]; TC2N (BioGRID) [PMID 19322201].
ELAVL1 interacts with TCEAL8 (BioGRID) [PMID 19322201]; TCERG1 (BioGRID) [PMID 29395067]; TCF12 (BioGRID) [PMID 19322201]; TCF3 (BioGRID) [PMID 19322201, 22354994]; TCF7L2 (BioGRID) [PMID 19322201]; TCIM (BioGRID) [PMID 19322201]; TCOF1 (HPRD) [PMID 15848144]; TCTN2 (BioGRID) [PMID 19322201]; TDRD3 (BioGRID) [PMID 29395067]; TEAD2 (BioGRID) [PMID 19322201]; TENT2 (BioGRID) [PMID 19322201]; TENT4A (BioGRID) [PMID 19322201]; TENT4B (BioGRID) [PMID 19322201]; TENT5A (BioGRID) [PMID 19322201]; TENT5C (BioGRID) [PMID 19322201]; TERF2 (BioGRID) [PMID 19322201]; TES (BioGRID) [PMID 19322201]; TF (DIP) [PMID 21209336]; TFAM (BioGRID) [PMID 19322201]; TFAP2A (BioGRID) [PMID 19322201]; TFAP2C (BioGRID) [PMID 19322201]; TFAP4 (BioGRID) [PMID 19322201]; TFDP1 (BioGRID) [PMID 19322201]; TFPI (BioGRID) [PMID 19322201]; TGFA (BioGRID) [PMID 19322201].
ELAVL1 interacts with TGFB3 (BioGRID) [PMID 19322201]; TGFBR1 (BioGRID) [PMID 19322201]; TGFBR3 (BioGRID) [PMID 19322201]; TGIF1 (BioGRID) [PMID 19322201]; TGIF2 (BioGRID) [PMID 19322201]; THAP10 (BioGRID) [PMID 19322201]; THBS1 (BioGRID) [PMID 19322201]; THOC6 (BioGRID) [PMID 19322201]; TIA1 (HPRD) [PMID 12855701]; TIAL1 (HPRD) [PMID 12855701]; TIFA (BioGRID) [PMID 19322201]; TIMM13 (BioGRID) [PMID 19322201]; TIMM22 (BioGRID) [PMID 19322201]; TJAP1 (BioGRID) [PMID 19322201]; TJP1 (BioGRID) [PMID 19322201]; TLCD4 (BioGRID) [PMID 19322201]; TLE5 (BioGRID) [PMID 19322201]; TLK1 (BioGRID) [PMID 19322201]; TLK2 (BioGRID) [PMID 19322201]; TLNRD1 (BioGRID) [PMID 19322201]; TM2D1 (BioGRID) [PMID 19322201]; TM4SF1 (BioGRID) [PMID 19322201]; TM7SF3 (BioGRID) [PMID 19322201]; TM9SF3 (BioGRID) [PMID 19322201]; TM9SF4 (BioGRID) [PMID 19322201].
ELAVL1 interacts with TMCO1 (BioGRID) [PMID 19322201]; TMCO3 (BioGRID) [PMID 19322201]; TMED2 (BioGRID) [PMID 19322201]; TMED4 (BioGRID) [PMID 19322201]; TMED7 (BioGRID) [PMID 19322201]; TMEM101 (BioGRID) [PMID 19322201]; TMEM123 (BioGRID) [PMID 19322201]; TMEM127 (BioGRID) [PMID 19322201]; TMEM134 (BioGRID) [PMID 19322201]; TMEM14A (BioGRID) [PMID 19322201]; TMEM167B (BioGRID) [PMID 19322201]; TMEM19 (BioGRID) [PMID 19322201]; TMEM207 (BioGRID) [PMID 19322201]; TMEM209 (BioGRID) [PMID 19322201]; TMEM216 (BioGRID) [PMID 19322201]; TMEM241 (BioGRID) [PMID 19322201]; TMEM263 (BioGRID) [PMID 19322201]; TMEM268 (BioGRID) [PMID 19322201]; TMEM30A (BioGRID) [PMID 19322201]; TMEM38B (BioGRID) [PMID 19322201]; TMEM41B (BioGRID) [PMID 19322201]; TMEM52B (BioGRID) [PMID 19322201]; TMEM59 (BioGRID) [PMID 19322201]; TMEM63B (BioGRID) [PMID 19322201]; TMEM65 (BioGRID) [PMID 19322201].
ELAVL1 interacts with TMEM68 (BioGRID) [PMID 19322201]; TMEM97 (BioGRID) [PMID 19322201]; TMEM9B (BioGRID) [PMID 19322201]; TMOD3 (BioGRID) [PMID 19322201]; TMSB4XP8 (BioGRID) [PMID 19322201]; TMT1A (BioGRID) [PMID 19322201]; TMTC4 (BioGRID) [PMID 19322201]; TMX1 (BioGRID) [PMID 19322201]; TMX3 (BioGRID) [PMID 19322201]; TNF (BioGRID) [PMID 22086907]; TNFAIP3 (BioGRID) [PMID 23901138]; TNFRSF1A (BioGRID) [PMID 19322201]; TNFRSF21 (BioGRID) [PMID 19322201]; TNIP2 (BioGRID) [PMID 27609421]; TNPO1 (HPRD) [PMID 15342649]; TNPO2 (BioGRID/HPRD) [PMID 14981248, 19322201]; TNPO3 (BioGRID) [PMID 19322201]; TOB1 (BioGRID) [PMID 19322201]; TOB2 (BioGRID) [PMID 19322201]; TOLLIP (BioGRID) [PMID 19322201]; TOMM20 (BioGRID) [PMID 19322201]; TOMM22 (BioGRID) [PMID 19322201]; TOMT (BioGRID) [PMID 19322201]; TOP1 (IntAct/DIP/BioGRID/HPRD) [PMID 15848144, 27339988, 35271311]; TOP2A (HPRD) [PMID 15848144].
ELAVL1 interacts with TOP3B (BioGRID) [PMID 29395067]; TOR1A (BioGRID) [PMID 19322201]; TOR1AIP1 (BioGRID) [PMID 19322201]; TOX4 (BioGRID) [PMID 19322201]; TP53 (BioGRID) [PMID 14517280]; TP53INP1 (BioGRID) [PMID 19322201]; TP53RK (BioGRID) [PMID 19322201]; TP53TG3 (BioGRID) [PMID 19322201]; TPM1 (BioGRID) [PMID 19322201]; TPM3 (BioGRID) [PMID 19322201]; TRA2A (BioGRID) [PMID 19322201]; TRAF2 (BioGRID) [PMID 23772036]; TRAF3IP2 (BioGRID) [PMID 23772036]; TRAF5 (BioGRID) [PMID 23772036]; TRAK2 (BioGRID) [PMID 19322201]; TRAM1 (BioGRID) [PMID 19322201]; TRAM2 (BioGRID) [PMID 19322201]; TRAPPC2 (BioGRID) [PMID 19322201]; TRAPPC2B (BioGRID) [PMID 19322201]; TRERF1 (BioGRID) [PMID 19322201]; TRIB1 (BioGRID) [PMID 19322201]; TRIM2 (BioGRID) [PMID 19322201]; TRIM21 (BioGRID) [PMID 31103853, 32678213, 36380368]; TRIM24 (BioGRID) [PMID 35803934]; TRIM25 (IntAct/BioGRID) [PMID 22810585, 29117863, 35831314].
ELAVL1 interacts with TRIM28 (BioGRID) [PMID 29955894]; TRIM31 (BioGRID) [PMID 34650049]; TRIM33 (BioGRID) [PMID 19322201]; TRIM37 (BioGRID) [PMID 19322201]; TRIM38 (BioGRID) [PMID 19322201]; TRIM45 (BioGRID) [PMID 19322201]; TRIM65 (BioGRID) [PMID 19322201]; TRIM67 (BioGRID) [PMID 36215168]; TRIM8 (BioGRID) [PMID 19322201]; TRIOBP (BioGRID) [PMID 19322201]; TRMT13 (BioGRID) [PMID 19322201]; TROAP (BioGRID) [PMID 19322201]; TRPC1 (BioGRID) [PMID 19322201]; TSC22D3 (BioGRID) [PMID 19322201]; TSPAN13 (BioGRID) [PMID 19322201]; TSPAN14 (BioGRID) [PMID 19322201]; TSPAN31 (BioGRID) [PMID 19322201]; TSPAN9 (BioGRID) [PMID 19322201]; TSPYL1 (BioGRID) [PMID 19322201]; TTC33 (BioGRID) [PMID 19322201]; TTC5 (BioGRID) [PMID 19322201]; TTI2 (BioGRID) [PMID 19322201]; TTL (BioGRID) [PMID 19322201]; TTPAL (BioGRID) [PMID 19322201]; TTYH3 (BioGRID) [PMID 19322201].
ELAVL1 interacts with TUBA1A (IntAct) [PMID 27291054]; TUBA3C (BioGRID) [PMID 19322201]; TUBA3D (BioGRID) [PMID 19322201]; TUBB (BioGRID) [PMID 19322201]; TUBB3 (IntAct/BioGRID) [PMID 19322201, 27291054]; TUBGCP3 (BioGRID) [PMID 19322201]; TUFT1 (BioGRID) [PMID 19322201]; TULP2 (BioGRID) [PMID 19322201]; TULP4 (BioGRID) [PMID 19322201]; TUSC1 (BioGRID) [PMID 19322201]; TUT4 (BioGRID) [PMID 19322201]; TXLNA (BioGRID) [PMID 19322201]; TXNIP (BioGRID) [PMID 19322201]; TXNL4B (BioGRID) [PMID 19322201]; TXNRD1 (BioGRID) [PMID 19322201, 35831314]; TYW1 (BioGRID) [PMID 19322201]; U2AF1L4 (BioGRID) [PMID 19322201]; U2AF2 (BioGRID) [PMID 26641092, 29395067]; UAP1 (BioGRID) [PMID 19322201]; UBA6 (BioGRID) [PMID 19322201]; UBAP2L (BioGRID) [PMID 19322201]; UBASH3B (BioGRID) [PMID 19322201]; UBC (IntAct) [PMID 19322201]; UBE2A (BioGRID) [PMID 28031328]; UBE2C (BioGRID) [PMID 19322201, 33223052].
ELAVL1 interacts with UBE2D3 (BioGRID) [PMID 19322201]; UBE2E2 (BioGRID) [PMID 19322201]; UBE2F (BioGRID) [PMID 19322201]; UBE2G1 (BioGRID) [PMID 19322201]; UBE2H (BioGRID) [PMID 19322201]; UBE2J1 (BioGRID) [PMID 19322201]; UBE2L3 (BioGRID) [PMID 19322201]; UBE2N (BioGRID) [PMID 19322201]; UBE2Q2 (BioGRID) [PMID 19322201]; UBE2V1 (BioGRID) [PMID 19322201]; UBE2W (BioGRID) [PMID 19322201]; UBE3C (BioGRID) [PMID 19322201]; UBE4A (BioGRID) [PMID 19322201]; UBE4B (BioGRID) [PMID 19322201]; UBL3 (BioGRID) [PMID 19322201]; UBP1 (BioGRID) [PMID 19322201]; UBQLN2 (BioGRID) [PMID 19322201]; UBXN4 (BioGRID) [PMID 19322201]; UBXN6 (BioGRID) [PMID 19322201]; UFL1 (BioGRID) [PMID 32807901]; UFM1 (BioGRID) [PMID 19322201]; UGDH (BioGRID) [PMID 19322201]; UHMK1 (BioGRID) [PMID 19322201]; UHRF1 (BioGRID) [PMID 19322201]; UPF1 (DIP/BioGRID) [PMID 21209336, 29395067, 35271311].
ELAVL1 interacts with UPF2 (BioGRID) [PMID 19322201]; URM1 (IntAct/DIP) [PMID 21209336]; USB1 (BioGRID) [PMID 19322201]; USF1 (BioGRID) [PMID 19322201]; USP14 (BioGRID) [PMID 30425250]; USP28 (BioGRID) [PMID 19322201]; USP3 (BioGRID) [PMID 19322201]; USP33 (BioGRID) [PMID 19322201]; USP47 (DIP) [PMID 21209336]; USP5 (BioGRID) [PMID 33377647]; USP8 (BioGRID) [PMID 31243344]; UST (BioGRID) [PMID 19322201]; VAV2 (BioGRID) [PMID 19322201]; VCAM1 (IntAct/BioGRID) [PMID 19738201, 22623428]; VCF2 (BioGRID) [PMID 19322201]; VCP (BioGRID) [PMID 23618873]; VDAC1 (IntAct/BioGRID) [PMID 29128334]; VDAC2 (BioGRID) [PMID 22939629]; VEGFA (BioGRID) [PMID 16170373, 22086907]; VEZF1 (BioGRID) [PMID 19322201]; VEZT (BioGRID) [PMID 19322201]; VGLL4 (BioGRID) [PMID 19322201]; VHL (BioGRID) [PMID 16170373, 17486080, 19322201]; VKORC1L1 (BioGRID) [PMID 19322201]; VMA21 (BioGRID) [PMID 19322201].
ELAVL1 interacts with VMP1 (BioGRID) [PMID 19322201]; VPS26A (BioGRID) [PMID 19322201]; VPS35 (BioGRID) [PMID 19322201]; VPS36 (BioGRID) [PMID 19322201]; VPS4B (BioGRID) [PMID 19322201]; VPS72 (BioGRID) [PMID 19322201]; VSIG10 (BioGRID) [PMID 19322201]; VTA1 (BioGRID) [PMID 19322201]; WAPL (BioGRID) [PMID 19322201]; WASL (BioGRID) [PMID 19322201]; WBP11 (BioGRID) [PMID 29395067]; WDFY1 (BioGRID) [PMID 19322201]; WDR33 (BioGRID) [PMID 19322201, 29395067]; WDR44 (BioGRID) [PMID 19322201]; WDR45B (BioGRID) [PMID 19322201]; WDR55 (BioGRID) [PMID 19322201]; WIPF1 (BioGRID) [PMID 19322201]; WSB2 (BioGRID) [PMID 19322201]; WTAP (BioGRID) [PMID 19322201]; WWOX (BioGRID) [PMID 24550385]; WWP1 (BioGRID) [PMID 35264565]; WWP2 (BioGRID) [PMID 31048545]; XIAP (BioGRID) [PMID 19322201, 21102524, 31243344]; XK (BioGRID) [PMID 19322201]; XKR6 (BioGRID) [PMID 19322201].
ELAVL1 interacts with XPO1 (BioGRID/HPRD) [PMID 11565755, 19322201]; XPO4 (BioGRID) [PMID 19322201]; XPR1 (BioGRID) [PMID 19322201]; XRN2 (BioGRID) [PMID 29395067]; XXYLT1 (BioGRID) [PMID 19322201]; YAP1 (BioGRID) [PMID 19322201]; YBX1 (IntAct/BioGRID) [PMID 25497084, 35831314]; YBX3 (BioGRID) [PMID 19322201]; YES1 (BioGRID) [PMID 19322201]; YIPF2 (BioGRID) [PMID 19322201]; YIPF6 (BioGRID) [PMID 19322201]; YLPM1 (BioGRID) [PMID 29395067]; YOD1 (BioGRID) [PMID 19322201]; YPEL5 (BioGRID) [PMID 19322201]; YTHDF1 (BioGRID) [PMID 19322201, 35831314]; YTHDF2 (BioGRID) [PMID 19322201]; YWHAB (BioGRID) [PMID 19322201]; YWHAG (BioGRID) [PMID 19322201]; YWHAH (BioGRID) [PMID 19322201]; YWHAQ (IntAct) [PMID 18593881]; YY1 (BioGRID) [PMID 19322201]; ZBED3 (BioGRID) [PMID 19322201]; ZBTB14 (BioGRID) [PMID 19322201]; ZBTB18 (IntAct/BioGRID) [PMID 19322201, 35800763]; ZBTB2 (BioGRID) [PMID 19322201].
ELAVL1 interacts with ZBTB20 (BioGRID) [PMID 19322201]; ZBTB3 (BioGRID) [PMID 19322201]; ZBTB33 (BioGRID) [PMID 19322201]; ZBTB39 (BioGRID) [PMID 19322201]; ZBTB41 (BioGRID) [PMID 19322201]; ZBTB43 (BioGRID) [PMID 19322201]; ZBTB46 (BioGRID) [PMID 19322201]; ZC2HC1A (BioGRID) [PMID 19322201]; ZC3H14 (BioGRID) [PMID 29395067]; ZC3H18 (IntAct/BioGRID) [PMID 29298432]; ZC3H4 (BioGRID) [PMID 29395067]; ZC3HAV1 (BioGRID) [PMID 19322201]; ZCCHC14 (BioGRID) [PMID 19322201]; ZCCHC3 (BioGRID) [PMID 19322201]; ZCCHC7 (BioGRID) [PMID 19322201]; ZCRB1 (BioGRID) [PMID 19322201]; ZDHHC14 (BioGRID) [PMID 19322201]; ZDHHC17 (BioGRID) [PMID 19322201]; ZDHHC3 (BioGRID) [PMID 19322201]; ZEB2 (BioGRID) [PMID 19322201]; ZFAND1 (BioGRID) [PMID 19322201]; ZFHX3 (BioGRID) [PMID 19322201]; ZFP36L1 (BioGRID) [PMID 19322201]; ZFP91 (BioGRID) [PMID 19322201]; ZFP91-CNTF (BioGRID) [PMID 19322201].
ELAVL1 interacts with ZFR (BioGRID) [PMID 19322201, 29395067]; ZHX1 (BioGRID) [PMID 19322201]; ZIC2 (BioGRID) [PMID 19322201]; ZMAT2 (BioGRID) [PMID 29395067]; ZMAT3 (BioGRID) [PMID 19322201]; ZMPSTE24 (BioGRID) [PMID 19322201]; ZMYM2 (BioGRID) [PMID 19322201]; ZMYND11 (BioGRID) [PMID 19322201]; ZMYND19 (BioGRID) [PMID 19322201]; ZNF148 (BioGRID) [PMID 19322201]; ZNF200 (BioGRID) [PMID 19322201]; ZNF217 (BioGRID) [PMID 19322201]; ZNF234 (BioGRID) [PMID 19322201]; ZNF264 (BioGRID) [PMID 19322201]; ZNF280B (BioGRID) [PMID 19322201]; ZNF281 (BioGRID) [PMID 19322201]; ZNF346 (BioGRID) [PMID 29395067]; ZNF362 (BioGRID) [PMID 19322201]; ZNF395 (BioGRID) [PMID 19322201]; ZNF426 (BioGRID) [PMID 19322201]; ZNF521 (BioGRID) [PMID 19322201]; ZNF528 (BioGRID) [PMID 19322201]; ZNF529 (BioGRID) [PMID 19322201]; ZNF532 (BioGRID) [PMID 19322201]; ZNF543 (BioGRID) [PMID 19322201].
ELAVL1 interacts with ZNF554 (BioGRID) [PMID 19322201]; ZNF556 (BioGRID) [PMID 19322201]; ZNF561 (BioGRID) [PMID 19322201]; ZNF562 (BioGRID) [PMID 19322201]; ZNF573 (BioGRID) [PMID 19322201]; ZNF623 (BioGRID) [PMID 19322201]; ZNF638 (BioGRID) [PMID 19322201]; ZNF655 (DIP) [PMID 27339988]; ZNF664 (BioGRID) [PMID 19322201]; ZNF668 (BioGRID) [PMID 19322201]; ZNF696 (BioGRID) [PMID 19322201]; ZNF703 (BioGRID) [PMID 29395067]; ZNF714 (BioGRID) [PMID 19322201]; ZNF746 (BioGRID) [PMID 19322201]; ZNF747 (BioGRID) [PMID 19322201]; ZNF76 (BioGRID) [PMID 19322201]; ZNF764 (BioGRID) [PMID 19322201]; ZNF77 (BioGRID) [PMID 19322201]; ZNF770 (BioGRID) [PMID 19322201]; ZNF800 (BioGRID) [PMID 19322201]; ZNF91 (BioGRID) [PMID 19322201]; ZNHIT6 (BioGRID) [PMID 19322201]; ZNRF2 (BioGRID) [PMID 19322201]; ZRANB1 (BioGRID) [PMID 35944360]; ZSWIM1 (BioGRID) [PMID 19322201].
ELAVL1 interacts with ZXDB (BioGRID) [PMID 19322201]; ZYG11B (BioGRID) [PMID 19322201].
ELAVL1 is in a complex with DHX9 (CORUM) [PMID 19029303]; HNRNPU (CORUM) [PMID 19029303]; IGF2BP1 (CORUM) [PMID 19029303]; RPL26 (CORUM) [PMID 19029303]; RPS6 (CORUM) [PMID 19029303]; STAU1 (CORUM) [PMID 19029303]; SYNCRIP (CORUM) [PMID 19029303]; YBX1 (CORUM) [PMID 19029303].